Congenital Lactic Acidosis
Rattus norvegicus, PathWhiz, Enrichment Map gene sets

Identifier: PW000522
Note: members projected from human orthologs

Genes (20):
- Aco2 (aconitase 2)
- Cs (citrate synthase)
- Dhtkd1 (dehydrogenase E1 and transketolase domain containing 1)
- Dlat (dihydrolipoamide S-acetyltransferase)
- Dld (dihydrolipoamide dehydrogenase)
- Dlst (dihydrolipoamide S-succinyltransferase)
- Fh (fumarate hydratase)
- Idh3a (isocitrate dehydrogenase (NAD(+)) 3 catalytic subunit alpha)
- Idh3b (isocitrate dehydrogenase (NAD(+)) 3 non-catalytic subunit beta)
- Idh3g (isocitrate dehydrogenase (NAD(+)) 3 non-catalytic subunit gamma)
- Mdh1 (malate dehydrogenase 1)
- Mpc1 (mitochondrial pyruvate carrier 1)
- Pc (pyruvate carboxylase)
- Pdhb (pyruvate dehydrogenase E1 subunit beta)
- Sdha (succinate dehydrogenase complex flavoprotein subunit A)
- Sdhb (succinate dehydrogenase complex iron sulfur subunit B)
- Sdhc (succinate dehydrogenase complex subunit C)
- Sdhd (succinate dehydrogenase complex subunit D)
- Suclg1 (succinate-CoA ligase GDP/ADP-forming subunit alpha)
- Suclg2 (succinate-CoA ligase GDP-forming subunit beta)
